Organism: Schizosaccharomyces pombe
Source: PomBase single-locus phenotype annotations (part 1 of 2)

Genes whose perturbation gives this phenotype (557):
- gtr1: gtr1delta (deletion, cell growth assay) PMID:37787768
- syt22: syt22delta (deletion, cell growth assay) PMID:37787768
- SPOM_SPAC4G8.08: mrs4delta (deletion, cell growth assay) PMID:37787768
- cox4: cox4delta (deletion, cell growth assay) PMID:37787768
- ppp16: ppp16delta (deletion, cell growth assay) PMID:37787768
- dhm2: dhm2delta (deletion, cell growth assay) PMID:37787768
- yox1: yox1delta (deletion, cell growth assay) PMID:37787768
- ura1 (bifunctional carbamoyl-phosphate synthase/aspartate carbamoyltransferase Ura1): ura1delta (deletion, cell growth assay) PMID:37787768
- vps20: vps20delta (deletion, cell growth assay) PMID:37787768
- swc2: swc2delta (deletion, cell growth assay) PMID:37787768
- vps4: vps4delta (deletion, cell growth assay) PMID:37787768
- qcr8: qcr8delta (deletion, cell growth assay) PMID:37787768
- saf1: saf1delta (deletion, cell growth assay) PMID:37787768
- hgh1: hgh1delta (deletion, cell growth assay) PMID:37787768
- SPOM_SPBP8B7.32: SPBP8B7.32delta (deletion, cell growth assay) PMID:37787768
- pvg2: pvg2delta (deletion, cell growth assay) PMID:37787768
- raf1 (CLRC ubiquitin ligase complex WD repeat subunit Raf1/Dos1): raf1delta (deletion, cell growth assay) PMID:37787768
- meu7: meu7delta (deletion, cell growth assay) PMID:37787768
- dss1: dss1delta (deletion, cell growth assay) PMID:37787768
- erp2: erp2delta (deletion, cell growth assay) PMID:37787768
- mug62: mug62delta (deletion, cell growth assay) PMID:37787768
- pdi4: pdi4delta (deletion, cell growth assay) PMID:37787768
- bsu1: bsu1delta (deletion, cell growth assay) PMID:37787768
- SPOM_SPAC1F12.10C (NADPH-hemoprotein reductase): SPAC1F12.10cdelta (deletion, cell growth assay) PMID:37787768
- cum1: cum1delta (deletion, cell growth assay) PMID:37787768
- coa2: coa2delta (deletion, cell growth assay) PMID:37787768
- grn1: grn1delta (deletion, cell growth assay) PMID:37787768
- rbm10: rbm10delta (deletion, cell growth assay) PMID:37787768
- SPOM_SPBC28F2.05C: SPBC28F2.05cdelta (deletion, cell growth assay) PMID:37787768
- mtx1: mtx1delta (deletion, cell growth assay) PMID:37787768
- SPOM_SPBC15C4.04C: SPBC15C4.04cdelta (deletion, cell growth assay) PMID:37787768
- rad54: rad54delta (deletion, cell growth assay) PMID:37787768
- pho841: pho841delta (deletion, cell growth assay) PMID:37787768
- pha2 (prephenate dehydratase Pha2): pha2delta (deletion, cell growth assay) PMID:37787768
- pac3: pac3delta (deletion, cell growth assay) PMID:37787768
- uap1: uap1delta (deletion, cell growth assay) PMID:37787768
- ubi4: ubi4delta (deletion, cell growth assay) PMID:37787768
- cid14: cid14delta (deletion, cell growth assay) PMID:37787768
- zip1: zip1delta (deletion, cell growth assay) PMID:37787768
- eki1: eki1delta (deletion, cell growth assay) PMID:37787768
- SPOM_SPBC23G7.13C: SPBC23G7.13cdelta (deletion, cell growth assay) PMID:37787768
- vps71: vps71delta (deletion, cell growth assay) PMID:37787768
- nap1: nap1delta (deletion, cell growth assay) PMID:37787768
- vps41 (HOPS complex subunit Vps41): vps41delta (deletion, cell growth assay) PMID:37787768
- rcd1 (CCR4-NOT complex subunit Rcd1): rcd1delta (deletion, cell growth assay) PMID:37787768
- nif1 (SEL1/TPR repeat protein, protein kinase inhibitor Nif1): nif1delta (deletion, cell growth assay) PMID:37787768
- png2: png2delta (deletion, cell growth assay) PMID:37787768
- mpg2: mpg2delta (deletion, cell growth assay) PMID:37787768
- dbr1: dbr1delta (deletion, cell growth assay) PMID:37787768
- ppk27: ppk27delta (deletion, cell growth assay) PMID:37787768
- gnr1 (heterotrimeric G protein beta subunit Gnr1): gnr1delta (deletion, cell growth assay) PMID:37787768
- seh1: seh1delta (deletion, cell growth assay) PMID:37787768
- sib2: sib2delta (deletion, cell growth assay) PMID:37787768
- cwf12: cwf12delta (deletion, cell growth assay) PMID:37787768
- ecm33: ecm33delta (deletion, cell growth assay) PMID:37787768
- SPOM_SPBC365.16: SPBC365.16delta (deletion, cell growth assay) PMID:37787768
- mus81: mus81delta (deletion, cell growth assay) PMID:37787768
- oca8: oca8delta (deletion, cell growth assay) PMID:37787768
- SPOM_SPAC13G7.09C: SPAC13G7.09cdelta (deletion, cell growth assay) PMID:37787768
- irc6: irc6delta (deletion, cell growth assay) PMID:37787768
- SPOM_SPBC17A3.06: SPBC17A3.06delta (deletion, cell growth assay) PMID:37787768
- rnf10: rnf10delta (deletion, cell growth assay) PMID:37787768
- SPOM_SPBC16H5.12C: SPBC16H5.12cdelta (deletion, cell growth assay) PMID:37787768
- SPOM_SPAC14C4.04: SPAC14C4.04delta (deletion, cell growth assay) PMID:37787768
- pcc1: pcc1delta (deletion, cell growth assay) PMID:37787768
- SPOM_SPBC1271.10C: SPBC1271.10cdelta (deletion, cell growth assay) PMID:37787768
- kap113: kap113delta (deletion, cell growth assay) PMID:37787768
- osh41: osh41delta (deletion, cell growth assay) PMID:37787768
- ksp1: ksp1delta (deletion, cell growth assay) PMID:37787768
- mms1: mms1delta (deletion, cell growth assay) PMID:37787768
- lys3: lys3delta (deletion, cell growth assay) PMID:37787768
- pef1: pef1delta (deletion, cell growth assay) PMID:37787768
- moa1: moa1delta (deletion, cell growth assay) PMID:37787768
- mpc2: mpc2delta (deletion, cell growth assay) PMID:37787768
- SPOM_SPCC417.16 (NADH:ubiquinone reductase complex subunit): SPCC417.16delta (deletion, cell growth assay) PMID:37787768
- tsc1: tsc1delta (deletion, cell growth assay) PMID:37787768
- npr2: npr2delta (deletion, cell growth assay) PMID:37787768
- saf4: saf4delta (deletion, cell growth assay) PMID:37787768
- SPOM_SPAC56E4.03: SPAC56E4.03delta (deletion, cell growth assay) PMID:37787768
- int6 (translation initiation factor): int6delta (deletion, cell growth assay) PMID:37787768
- hri2: hri2delta (deletion, cell growth assay) PMID:37787768
- meu34: meu34delta (deletion, cell growth assay) PMID:37787768
- sro1: sro1delta (deletion, cell growth assay) PMID:37787768
- arv1: arv1delta (deletion, cell growth assay) PMID:37787768
- coa6: coa6delta (deletion, cell growth assay) PMID:37787768
- arg5: arg5delta (deletion, cell growth assay) PMID:37787768
- ppk13: ppk13delta (deletion, cell growth assay) PMID:37787768
- arp6: arp6delta (deletion, cell growth assay) PMID:37787768
- txl1: txl1delta (deletion, cell growth assay) PMID:37787768
- nup132: nup132delta (deletion, cell growth assay) PMID:37787768
- nde1: nde1delta (deletion, cell growth assay) PMID:37787768
- med6: med6delta (deletion, cell growth assay) PMID:37787768
- ubr11: ubr11delta (deletion, cell growth assay) PMID:37787768
- ell1: ell1delta (deletion, cell growth assay) PMID:37787768
- rsv1: rsv1delta (deletion, cell growth assay) PMID:37787768
- moc3 (DNA-binding transcription factor Moc3): moc3delta (deletion, cell growth assay) PMID:37787768
- pfk1: pfk1delta (deletion, cell growth assay) PMID:37787768
- hhp2: hhp2delta (deletion, cell growth assay) PMID:37787768
- sds23: sds23delta (deletion, cell growth assay) PMID:37787768
- cyb502 (cytochrome b5): cyb502delta (deletion, cell growth assay) PMID:37787768
- rpl1102: rpl1102delta (deletion, cell growth assay) PMID:37787768
- paf1: paf1delta (deletion, cell growth assay) PMID:37787768
- arp5: arp5delta (deletion, cell growth assay) PMID:37787768
- SPOM_SPAC926.02: SPAC926.02delta (deletion, cell growth assay) PMID:37787768
- mbx2: mbx2delta (deletion, cell growth assay) PMID:37787768
- sbh1: sbh1delta (deletion, cell growth assay) PMID:37787768
- alt1: alt1delta (deletion, cell growth assay) PMID:37787768
- hos2: hos2delta (deletion, cell growth assay) PMID:37787768
- SPOM_SPCC757.13 (dipeptide transmembrane transporter): SPCC757.13delta (deletion, cell growth assay) PMID:37787768
- tma23 (ribosome biogenesis protein): tma23delta (deletion, cell growth assay) PMID:37787768
- clg1: clg1delta (deletion, cell growth assay) PMID:37787768
- cmc2: cmc1delta (deletion, cell growth assay) PMID:37787768
- lsb4: lsb4delta (deletion, cell growth assay) PMID:37787768
- vps25: vps25delta (deletion, cell growth assay) PMID:37787768
- hpz2: hpz2delta (deletion, cell growth assay) PMID:37787768
- atg8: atg8delta (deletion, cell growth assay) PMID:37787768
- atp10: atp10delta (deletion, cell growth assay) PMID:37787768
- cki2 (serine/threonine protein kinase (CK1 family) Cki2): cki2delta (deletion, cell growth assay) PMID:37787768
- wos2: wos2delta (deletion, cell growth assay) PMID:37787768
- rrp16: rrp16delta (deletion, cell growth assay) PMID:37787768
- mkt1: mkt1delta (deletion, cell growth assay) PMID:37787768
- tdh1: tdh1delta (deletion, cell growth assay) PMID:37787768
- mtd1: mtd1delta (deletion, cell growth assay) PMID:37787768
- wbp4: wbp4delta (deletion, cell growth assay) PMID:37787768
- exo70: exo70delta (deletion, cell growth assay) PMID:37787768
- coq7: coq7delta (deletion, cell growth assay) PMID:37787768
- ste20: ste20delta (deletion, cell growth assay) PMID:37787768
- knk1: knk1delta (deletion, cell growth assay) PMID:37787768
- rgp1: rgp1delta (deletion, cell growth assay) PMID:37787768
- etr1: etr1delta (deletion, cell growth assay) PMID:37787768
- SPOM_SPAC7D4.13C (uncharacterized protein): SPAC7D4.13cdelta (deletion, cell growth assay) PMID:37787768
- gst2: gst2delta (deletion, cell growth assay) PMID:37787768
- csk1: csk1delta (deletion, cell growth assay) PMID:37787768
- siw14: siw14delta (deletion, cell growth assay) PMID:37787768
- dph3: dph3delta (deletion, cell growth assay) PMID:37787768
- puf5: puf5delta (deletion, cell growth assay) PMID:37787768
- hit1: hit1delta (deletion, cell growth assay) PMID:37787768
- gpl1: gpl1delta (deletion, cell growth assay) PMID:37787768
- hob3: hob3delta (deletion, cell growth assay) PMID:37787768
- kin1 (MARK/PAR-1 kinase Kin1): kin1delta (deletion, cell growth assay) PMID:37787768
- rrf1 (translation termination factor Rrf1): rrf1delta (deletion, cell growth assay) PMID:37787768
- ura5 (orotate phosphoribosyltransferase Ura5): ura5delta (deletion, cell growth assay) PMID:37787768
- pxp2: pxp2delta (deletion, cell growth assay) PMID:37787768
- izh2: izh2delta (deletion, cell growth assay) PMID:37787768
- rpl502: rpl502delta (deletion, cell growth assay) PMID:37787768
- mta1: mta1delta (deletion, cell growth assay) PMID:37787768
- ypt71: ypt71delta (deletion, cell growth assay) PMID:37787768
- oct1: oct1delta (deletion, cell growth assay) PMID:37787768
- trm140: trm140delta (deletion, cell growth assay) PMID:37787768
- aga1: aga1delta (deletion, cell growth assay) PMID:37787768
- mca1: mca1delta (deletion, cell growth assay) PMID:37787768
- SPOM_SPBC3B8.08: SPBC3B8.08delta (deletion, cell growth assay) PMID:37787768
- ago1: ago1delta (deletion, cell growth assay) PMID:37787768
- sal3: sal3delta (deletion, cell growth assay) PMID:37787768
- hmt2: hmt2delta (deletion, cell growth assay) PMID:37787768
- vps29: vps29delta (deletion, cell growth assay) PMID:37787768
- sac32: sac32delta (deletion, cell growth assay) PMID:37787768
- cdb4: cdb4delta (deletion, cell growth assay) PMID:37787768
- SPOM_SPBC20F10.02C: SPBC20F10.02cdelta (deletion, cell growth assay) PMID:37787768
- SPOM_SPBC18E5.14C: SPBC18E5.14cdelta (deletion, cell growth assay) PMID:37787768
- sti1: sti1delta (deletion, cell growth assay) PMID:37787768
- SPOM_SPAC1834.13: SPAC1834.13delta (deletion, cell growth assay) PMID:37787768
- SPOM_SPAC1B3.01C: SPAC1B3.01cdelta (deletion, cell growth assay) PMID:37787768
- wwm2: wwm2delta (deletion, cell growth assay) PMID:37787768
- rsa1: rsa1delta (deletion, cell growth assay) PMID:37787768
- apm4 (AP-2 adaptor complex subunit Apm4): apm4delta (deletion, cell growth assay) PMID:37787768
- sip1: sip1delta (deletion, cell growth assay) PMID:37787768
- nat2 (N alpha-acetylation related protein Nat2): nat2delta (deletion, cell growth assay) PMID:37787768
- msd1: msd1delta (deletion, cell growth assay) PMID:37787768
- dlc1: dlc1delta (deletion, cell growth assay) PMID:37787768
- rmr1: rmr1delta (deletion, cell growth assay) PMID:37787768
- saf5: saf5delta (deletion, cell growth assay) PMID:37787768
- atd1: atd1delta (deletion, cell growth assay) PMID:37787768
- duc2: duc2delta (deletion, cell growth assay) PMID:37787768
- dis32: dis32delta (deletion, cell growth assay) PMID:37787768
- cox16: cox16delta (deletion, cell growth assay) PMID:37787768
- arb1: arb1delta (deletion, cell growth assay) PMID:37787768
- car2: car2delta (deletion, cell growth assay) PMID:37787768
- SPOM_SPAC3H8.08C: SPAC3H8.08cdelta (deletion, cell growth assay) PMID:37787768
- SPOM_SPBC1604.12: SPBC1604.12delta (deletion, cell growth assay) PMID:37787768
- pep3: pep3delta (deletion, cell growth assay) PMID:37787768
- arp42: arp42delta (deletion, cell growth assay) PMID:37787768
- rex3 (exonuclease Rex3): rex3delta (deletion, cell growth assay) PMID:37787768
- gcn5: gcn5delta (deletion, cell growth assay) PMID:37787768
- SPOM_SPBC530.11C: SPBC530.11cdelta (deletion, cell growth assay) PMID:37787768
- sft1: sft1delta (deletion, cell growth assay) PMID:37787768
- rbk1: rbk1delta (deletion, cell growth assay) PMID:37787768
- imt1: imt1delta (deletion, cell growth assay) PMID:37787768
- SPOM_SPCC1020.13C: SPCC1020.13cdelta (deletion, cell growth assay) PMID:37787768
- rbm8: rbm8delta (deletion, cell growth assay) PMID:37787768
- alg6: alg6delta (deletion, cell growth assay) PMID:37787768
- dia4: dia4delta (deletion, cell growth assay) PMID:37787768
- git11: git11delta (deletion, cell growth assay) PMID:37787768
- SPOM_SPCC622.01C: SPCC622.01cdelta (deletion, cell growth assay) PMID:37787768
- hrp3: hrp3delta (deletion, cell growth assay) PMID:37787768
- wdr44: wdr44delta (deletion, cell growth assay) PMID:37787768
- rpb9: rpb9delta (deletion, cell growth assay) PMID:37787768
- rmn1: rmn1delta (deletion, cell growth assay) PMID:37787768
- coq9: coq9delta (deletion, cell growth assay) PMID:37787768
- SPOM_SPAC11E3.10: SPAC11E3.10delta (deletion, cell growth assay) PMID:37787768
- lys2: lys2delta (deletion, cell growth assay) PMID:37787768
- dak1: dak1delta (deletion, cell growth assay) PMID:37787768
- ngg1: ngg1delta (deletion, cell growth assay) PMID:37787768
- leo1 (RNA polymerase II-associated Paf1 complex protein Leo1): leo1delta (deletion, cell growth assay) PMID:37787768
- eme1 (Holliday junction resolvase subunit Eme1): eme1delta (deletion, cell growth assay) PMID:37787768
- SPOM_SPCC576.02: SPCC576.02delta (deletion, cell growth assay) PMID:37787768
- tor1: tor1delta (deletion, cell growth assay) PMID:37787768
- acl2: acl2delta (deletion, cell growth assay) PMID:37787768
- vps901: vps901delta (deletion, cell growth assay) PMID:37787768
- erm1: erm1delta (deletion, cell growth assay) PMID:37787768
- iec1: iec1delta (deletion, cell growth assay) PMID:37787768
- atg1: atg1delta (deletion, cell growth assay) PMID:37787768
- ctr6 (Cu transporter Ctr6): ctr6delta (deletion, cell growth assay) PMID:37787768
- mss1: mss1delta (deletion, cell growth assay) PMID:37787768
- upf2: upf2delta (deletion, cell growth assay) PMID:37787768
- mug123: mug123delta (deletion, cell growth assay) PMID:37787768
- cid12 (poly(A) polymerase Cid12): cid12delta (deletion, cell growth assay) PMID:37787768
- gdh2: gdh2delta (deletion, cell growth assay) PMID:37787768
- thi1: thi1delta (deletion, cell growth assay) PMID:37787768
- tah18: tah18delta (deletion, cell growth assay) PMID:37787768
- spc1: spc1delta (deletion, cell growth assay) PMID:37787768
- gde1: gde1delta (deletion, cell growth assay) PMID:37787768
- rhn1: rhn1delta (deletion, cell growth assay) PMID:37787768
- pac4: pac4delta (deletion, cell growth assay) PMID:37787768
- gyp1: gyp1delta (deletion, cell growth assay) PMID:37787768
- SPOM_SPBC1198.03C: SPBC1198.03cdelta (deletion, cell growth assay) PMID:37787768
- pdc201: pdc201delta (deletion, cell growth assay) PMID:37787768
- kti12: kti12delta (deletion, cell growth assay) PMID:37787768
- aim22: aim22delta (deletion, cell growth assay) PMID:37787768
- emi5: sdh5delta (deletion, cell growth assay) PMID:37787768
- knh4 (protein knh4): knh4delta (deletion, cell growth assay) PMID:37787768
- SPOM_SPBPB10D8.01: SPBPB10D8.01delta (deletion, cell growth assay) PMID:37787768
- sec65: sec65delta (deletion, cell growth assay) PMID:37787768
- leu5: leu5delta (deletion, cell growth assay) PMID:37787768
- SPOM_SPBC577.03C: nat9delta (deletion, cell growth assay) PMID:37787768
- SPOM_SPAC12B10.01C: hul6delta (deletion, cell growth assay) PMID:37787768
- imp1 (importin alpha family nuclear import signal receptor adaptor Imp1): imp1delta (deletion, cell growth assay) PMID:37787768
- ade3: ade3delta (deletion, cell growth assay) PMID:37787768
- fpb26: fbp26delta (deletion, cell growth assay) PMID:37787768
- cox5: cox5delta (deletion, cell growth assay) PMID:37787768
- SPOM_SPAC1805.14: SPAC1805.14delta (deletion, cell growth assay) PMID:37787768
- ugp1: ugp1delta (deletion, cell growth assay) PMID:37787768
- SPOM_SPAPB1A10.08: SPAPB1A10.08delta (deletion, cell growth assay) PMID:37787768
- pib2: pib2delta (deletion, cell growth assay) PMID:37787768
- cap1: cap1delta (deletion, cell growth assay) PMID:37787768
- ted1: ted1delta (deletion, cell growth assay) PMID:37787768
- mug68 (protein mug68): mug68delta (deletion, cell growth assay) PMID:37787768
- mus7: mus7delta (deletion, cell growth assay) PMID:37787768
- idn1: idn1delta (deletion, cell growth assay) PMID:37787768
- SPOM_SPAC30D11.14C: SPAC30D11.14cdelta (deletion, cell growth assay) PMID:37787768
- ubp4: ubp4delta (deletion, cell growth assay) PMID:37787768
- dph6: dph6delta (deletion, cell growth assay) PMID:37787768
- sap14: sap14delta (deletion, cell growth assay) PMID:37787768
- fkh1: fkh1delta (deletion, cell growth assay) PMID:37787768
- dcd1: dcd1delta (deletion, cell growth assay) PMID:37787768
- hpt1: hpt1delta (deletion, cell growth assay) PMID:37787768
- hsp3101: hsp3101delta (deletion, cell growth assay) PMID:37787768
- sea2: sea2delta (deletion, cell growth assay) PMID:37787768
- rsm1: rsm1delta (deletion, cell growth assay) PMID:37787768
- meu31: meu31delta (deletion, cell growth assay) PMID:37787768
- ssu72: ssu72delta (deletion, cell growth assay) PMID:37787768
- trt1: trt1delta (deletion, cell growth assay) PMID:37787768
- ipk1: ipk1delta (deletion, cell growth assay) PMID:37787768
- ogm1: ogm1delta (deletion, cell growth assay) PMID:37787768
- cue1 (CUE domain-containing Cue1/4 family protein): cue1delta (deletion, cell growth assay) PMID:37787768
- SPOM_SPAC24H6.13: SPAC24H6.13delta (deletion, cell growth assay) PMID:37787768
- SPOM_SPCC1259.16: SPCC1259.16delta (deletion, cell growth assay) PMID:37787768
- iec3: iec3delta (deletion, cell growth assay) PMID:37787768
- csn5: csn5delta (deletion, cell growth assay) PMID:37787768
- mrx21: mrx21delta (deletion, cell growth assay) PMID:37787768
- flx1 (FAD transporter): flx1delta (deletion, cell growth assay) PMID:37787768
- rga3: rga3delta (deletion, cell growth assay) PMID:37787768
- res2: res2delta (deletion, cell growth assay) PMID:37787768
- gmh5: gmh5delta (deletion, cell growth assay) PMID:37787768
- atg24: atg24delta (deletion, cell growth assay) PMID:37787768
- cti6: cti6delta (deletion, cell growth assay) PMID:37787768
- rav1: rav1delta (deletion, cell growth assay) PMID:37787768

Phenotype: decreased cell population growth on glutamate nitrogen source
A vegetative cell population growth phenotype in which cell growth is decreased relative to normal in a medium containing L-glutamate as the nitrogen source.
Identifier: FYPO:0009053
Synonyms: decreased vegetative cell growth on glutamate nitrogen source
Parent terms: is a decreased vegetative cell population growth
